GO term: TRAMP-dependent tRNA surveillance pathway
Species: Aspergillus nidulans FGSC A4
Database: Gene Ontology annotations
Description: A nuclear tRNA surveillance pathway, dependent on the TRAMP exosome adaptor and the nuclear exosome.
Identifier: GO:0071038
Parent terms: is a nuclear RNA surveillance; is a tRNA surveillance
Aspect: biological process
Evidence codes: IBA biological aspect of ancestor; IEA electronic annotation

Genes annotated directly (5):
- ANIA_03657 (exosome catalytic subunit DIS3): involved in, IEA
- ANIA_03812 (exosome non-catalytic core subunit SKI6): involved in, IEA
- ANIA_06111 (exosome non-catalytic core subunit RRP45): involved in, IBA; IEA
- ANIA_10406 (exosome non-catalytic core subunit RRP4): involved in, IBA; IEA
- ANIA_11250 (exosome non-catalytic core subunit CSL4): involved in, IEA

Genes annotated directly: involved in, IBA (4):
ANIA_01944, ANIA_04617, ANIA_05001, ANIA_06244
